Organism: Homo sapiens
Source: miEAA, miRTarBase mature

microRNAs (11):
hsa-let-7b-5p, hsa-miR-1-3p, hsa-miR-1301-3p, hsa-miR-19a-3p, hsa-miR-19b-3p, hsa-miR-28-5p, hsa-miR-29a-3p, hsa-miR-29b-3p, hsa-miR-34a-5p, hsa-miR-615-3p, hsa-miR-98-5p

microRNA set: IMPDH1
